Organism: Homo sapiens
Source: Harmonizome dataset GO Biological Process Annotations 2015
Set type: biological process

Genes (29):
AKT1, AKT2, C1QTNF2, DYRK2, ENPP1, EPM2AIP1, GCK, GFPT1, GRB10, GSK3A, GSK3B, IGF1, IGF2, INPP5K, INS, INSR, IRS1, IRS2, MTOR, PASK, PPP1CA, PPP1CB, PPP1R3B, PPP1R3D, PPP1R3F,
PPP1R3G, PTH, SELENOS, SORBS1

Gene set: regulation of glycogen biosynthetic process
Any process that modulates the frequency, rate or extent of the chemical reactions and pathways resulting in the formation of glycogen. (Gene Ontology, GO_0005979)
Link: http://amigo.geneontology.org/amigo/term/GO:0005979
